alpha-tubulin binding (GO:0043014)
Mus musculus, miEAA, GO Annotations indirect mature

microRNAs (107):
- mmu-let-7b-5p
- mmu-miR-105
- mmu-miR-1192
- mmu-miR-1195
- mmu-miR-1199-5p
- mmu-miR-124-3p
- mmu-miR-129-1-3p
- mmu-miR-129-2-3p
- mmu-miR-129-5p
- mmu-miR-139-5p
- mmu-miR-150-5p
- mmu-miR-15a-5p
- mmu-miR-17-5p
- mmu-miR-181a-5p
- mmu-miR-183-5p
- mmu-miR-185-5p
- mmu-miR-1896
- mmu-miR-1903
- mmu-miR-190a-5p
- mmu-miR-1942
- mmu-miR-1946a
- mmu-miR-1946b
- mmu-miR-1958
- mmu-miR-1983
- mmu-miR-19b-3p
- mmu-miR-1a-3p
- mmu-miR-1b-3p
- mmu-miR-206-3p
- mmu-miR-21a-3p
- mmu-miR-222-3p
- mmu-miR-223-3p
- mmu-miR-26a-5p
- mmu-miR-291a-3p
- mmu-miR-294-3p
- mmu-miR-295-3p
- mmu-miR-297a-5p
- mmu-miR-298-5p
- mmu-miR-301b-3p
- mmu-miR-302a-3p
- mmu-miR-302b-3p
- mmu-miR-302d-3p
- mmu-miR-3064-5p
- mmu-miR-3074-5p
- mmu-miR-3082-5p
- mmu-miR-3085-3p
- mmu-miR-3087-3p
- mmu-miR-3089-5p
- mmu-miR-3093-5p
- mmu-miR-3097-5p
- mmu-miR-30e-5p
- mmu-miR-3110-5p
- mmu-miR-324-3p
- mmu-miR-324-5p
- mmu-miR-329-3p
- mmu-miR-335-3p
- mmu-miR-3470b
- mmu-miR-3473a
- mmu-miR-34a-5p
- mmu-miR-34b-5p
- mmu-miR-34c-5p
- mmu-miR-362-3p
- mmu-miR-362-5p
- mmu-miR-363-5p
- mmu-miR-369-3p
- mmu-miR-374b-5p
- mmu-miR-412-3p
- mmu-miR-425-5p
- mmu-miR-449a-5p
- mmu-miR-449b
- mmu-miR-449c-5p
- mmu-miR-466b-3p
- mmu-miR-466c-3p
- mmu-miR-466d-5p
- mmu-miR-466f-3p
- mmu-miR-466i-3p
- mmu-miR-466i-5p
- mmu-miR-466k
- mmu-miR-466l-5p
- mmu-miR-466m-3p
- mmu-miR-466o-3p
- mmu-miR-466p-3p
- mmu-miR-466q
- mmu-miR-467f
- mmu-miR-471-3p
- mmu-miR-495-3p
- mmu-miR-5125
- mmu-miR-5127
- mmu-miR-5135
- mmu-miR-546
- mmu-miR-665-3p
- mmu-miR-669c-3p
- mmu-miR-669c-5p
- mmu-miR-669n
- mmu-miR-690
- mmu-miR-692
- mmu-miR-696
- mmu-miR-706
- mmu-miR-709
- mmu-miR-712-5p
- mmu-miR-758-3p
- mmu-miR-759
- mmu-miR-7a-1-3p
- mmu-miR-7a-2-3p
- mmu-miR-7b-5p
- mmu-miR-804
- mmu-miR-882
- mmu-miR-9-5p
